Tie signaling pathway
Canis lupus familiaris, Gene Ontology annotations

The series of molecular signals initiated by an angiopoietin binding to the Tie receptor, and ending with the regulation of a downstream cellular process, e.g. transcription.

Identifier: GO:0048014
Synonyms: Tek receptor signaling; Tie receptor signaling pathway; Tie receptor signalling pathway
Parent terms: is a cell surface receptor protein tyrosine kinase signaling pathway
Aspect: biological process
Evidence codes: IBA biological aspect of ancestor; IEA electronic annotation

Genes annotated directly (2):
- ANGPT1 (angiopoietin 1): involved in, IBA; IEA
- ANGPT2 (angiopoietin 2): involved in, IBA; IEA
